Organism: Homo sapiens
Source: Harmonizome dataset GO Biological Process Annotations 2023
Set type: biological process
Association: gene-biological process associations from curated gene annotations
Measurement: association by literature curation

Genes (9):
SPAM1, HYAL1, CD44, CEMIP2, CEMIP, HYAL2, FGF2, TGFB1, HYAL4

Gene list: hyaluronan catabolic process
The chemical reactions and pathways resulting in the breakdown of hyaluronan, the naturally occurring anionic form of hyaluronic acid, any member of a group of glycosaminoglycans, the repeat units of which consist of beta-1,4 linked D-glucuronyl-beta-(1,3)-N-acetyl-D-glucosamine. (Gene Ontology, GO_0030214)
Link: http://amigo.geneontology.org/amigo/term/GO_0030214
